Organism: Mus musculus
Source: Gene Ontology annotations
Aspect: biological process
Evidence codes: IEA electronic annotation

Genes annotated directly (1):
- Tat (tyrosine aminotransferase): involved in, IEA

Further genes annotated to more specific terms (20):
Acmsd Afmid Amdhd1 Fah Ftcd Gstz1 Haao Hal Hdc Hgd Hpd Ido1 Ido2 Il4i1 Kmo Kyat3 Kynu Pah Tdo2 Uroc1

GO term: aromatic amino acid catabolic process
The chemical reactions and pathways resulting in the breakdown of an amino acid whose structure includes an aromatic ring.
Identifier: GO:0009074
Synonyms: aromatic amino acid family breakdown; aromatic amino acid family catabolism; aromatic amino acid family degradation
Parent terms: is a aromatic amino acid metabolic process; is a carboxylic acid catabolic process
Child terms with annotated genes: L-histidine catabolic process (5); L-phenylalanine catabolic process (7); L-tryptophan catabolic process (10); L-tyrosine catabolic process (6)
